autosomal dominant distal hereditary motor neuronopathy
Danio rerio, Alliance of Genome Resources disease annotations

A spinal muscular atrophy that is characterized by progressive distal motor weakness and muscular atrophy of the peripheral nervous system without sensory impairment, that is caused by anterior horn cell degeneration, and that has material basis in autosomal dominant inheritance.

Identifier: DOID:0111198
Synonyms: autosomal dominant dHMN; autosomal dominant distal hereditary motor neuropathy; autosomal dominant distal spinal muscular atrophy
Parent terms: is a autosomal dominant disease; is a spinal muscular atrophy
Child terms with annotated genes: autosomal dominant distal hereditary motor neuronopathy 15 (1); autosomal dominant distal hereditary motor neuronopathy 10 (2); autosomal dominant distal hereditary motor neuronopathy 11 (1); autosomal dominant distal hereditary motor neuronopathy 13 (2); autosomal dominant distal hereditary motor neuronopathy 7 (1); autosomal dominant distal hereditary motor neuronopathy 14 (2); autosomal dominant distal hereditary motor neuronopathy 5 (1); autosomal dominant distal hereditary motor neuronopathy 12 (1); autosomal dominant distal hereditary motor neuronopathy 2 (5); autosomal dominant distal hereditary motor neuronopathy 3 (1); autosomal dominant distal hereditary motor neuronopathy 4 (1); autosomal dominant distal hereditary motor neuronopathy 6 (1); autosomal dominant distal hereditary motor neuronopathy 9 (1); autosomal dominant distal hereditary motor neuronopathy 8 (1)
Evidence codes: IEA electronic annotation

Associated genes (1):
- nars1 (asparaginyl-tRNA synthetase 1): implicated via orthology, IEA based on DED81 (Sce)

Further genes annotated to more specific terms (21):
- hspb1 (heat shock protein family B (small) member 1)
- bag3 (BAG cochaperone 3)
- emilin1a (elastin microfibril interfacer 1a)
- fbxo38 (F-box protein 38)
- wars1 (tryptophanyl-tRNA synthetase 1)
- dctn1a (dynactin subunit 1a)
- hspb2 (heat shock protein family B (small) member 2)
- trpv4 (transient receptor potential cation channel, subfamily V, member 4)
- bscl2l (BSCL2 lipid droplet biogenesis associated, seipin, like)
- bscl2 (BSCL2 lipid droplet biogenesis associated, seipin)
- reep1 (receptor accessory protein 1)
- slc5a7a (solute carrier family 5 member 7a)
- emilin1b (elastin microfibril interfacer 1b)
- hspb8 (heat shock protein family B (small) member 8)
- cryaa (crystallin, alpha A)
- hspb3 (heat shock protein family B (small) member 3)
- cryaba (crystallin, alpha B, a)
- cryabb (crystallin, alpha B, b)
- sptan1 (spectrin alpha, non-erythrocytic 1)
- dctn1b (dynactin subunit 1b)
- gars1 (glycyl-tRNA synthetase 1)
